absent right lung accessory lobe
Mus musculus, Mouse Genome Informatics, Mammalian Phenotype annotations of single-gene genotypes

absence of the right lung lobe which lies against the diaphragm and has a considerable volume residing in the left hemi-thorax

Identifier: MP:0010824
Synonyms: absent right lung cardiac lobe; absent right lung infracardiac lobe; absent right lung median lobe; absent right lung postcaval lobe
Parent terms: is a abnormal right lung accessory lobe morphology

Genes whose perturbation gives this phenotype (2):
- Gli2 (GLI-Kruppel family member GLI2): Gli2<tm2.1Alj>/Gli2<tm2.1Alj> PMID:11748151; Gli2<tm1Alj>/Gli2<tm2.1Alj> PMID:11748151
- Zfpm2 (zinc finger protein, multitype 2): Zfpm2<tm1Sho>/Zfpm2<tm1Sho> PMID:16103912; Zfpm2<lil>/Zfpm2<lil> PMID:16103912
